# FUS (FUS DNA/RNA binding protein)

Organism: Homo sapiens
Source: RegNetwork

Targets (23):
- ZMYM2 (zinc finger MYM-type containing 2)
- PRMT1 (protein arginine methyltransferase 1)
- YBX1 (Y-box binding protein 1)
- THRA (thyroid hormone receptor alpha)
- SFPQ (splicing factor proline and glutamine rich)
- SRSF10 (serine and arginine rich splicing factor 10)
- AR (androgen receptor)
- POLR2A (RNA polymerase II subunit A)
- SRSF4 (serine and arginine rich splicing factor 4)
- MDM2 (MDM2 proto-oncogene)
- GRIN2D (glutamate ionotropic receptor NMDA type subunit 2D)
- SPI1 (Spi-1 proto-oncogene)
- SRRM1 (serine and arginine repetitive matrix 1)
- KLK3 (kallikrein related peptidase 3)
- RELA (RELA proto-oncogene, NF-kB subunit)
- SRSF2 (serine and arginine rich splicing factor 2)
- DDIT3 (DNA damage inducible transcript 3)
- RXRA (retinoid X receptor alpha)
- SF1 (splicing factor 1)
- PTBP1 (polypyrimidine tract binding protein 1)
- GRIN1 (glutamate ionotropic receptor NMDA type subunit 1)
- ILF3 (interleukin enhancer binding factor 3)
- FUS (FUS DNA/RNA binding protein)
